HES1 (Homo sapiens): relations recorded in curated interaction databases

HES1 interacts with ADIPOQ (BIND) [PMID 15546612]; ALK (BioGRID) [PMID 35640677]; APCS (IntAct/BioGRID) [PMID 21900206]; APH1A (BioGRID) [PMID 21988832]; ARPC4 (BIND) [PMID 15546612]; ASCL1 (BioGRID) [PMID 24270405]; ASGR2 (BioGRID) [PMID 21988832]; CCDC14 (BIND) [PMID 15546612]; CLASP2 (BIND) [PMID 15546612]; CSNK1E (IntAct/BioGRID) [PMID 21900206]; CTDSPL (BIND) [PMID 15546612]; CUL1 (BioGRID) [PMID 29070679]; ELAVL1 (BioGRID) [PMID 19322201]; EPHA3 (BIND) [PMID 15546612]; FANCA (BioGRID/HPRD) [PMID 18550849, 19321451]; FANCC (BioGRID) [PMID 18550849]; FANCE (BioGRID/HPRD) [PMID 18550849, 19321451, 26277624]; FANCF (BioGRID/HPRD) [PMID 18550849, 19321451]; FANCG (BioGRID/HPRD) [PMID 18550849, 19321451]; FANCL (BioGRID/HPRD) [PMID 18550849]; FBXL14 (BioGRID) [PMID 29070679]; FHIT (BIND) [PMID 15546612]; FHL1 (IntAct/BioGRID) [PMID 21900206]; FOXG1 (HPRD) [PMID 11238932]; GAP43 (BIND) [PMID 15546612].
HES1 interacts with GAPDH (IntAct/BioGRID) [PMID 21900206]; HDAC1 (BioGRID) [PMID 16195230]; HDAC6 (IntAct/BioGRID) [PMID 21900206]; HES6 (BioGRID) [PMID 10851137, 17586813, 17868320, 33961781]; HESX1 (BIND) [PMID 15546612]; HEXIM1 (BioGRID) [PMID 29845934]; HEY1 (BioGRID) [PMID 19802006, 26068074, 27129302, 33961781]; HEY2 (BioGRID/HPRD) [PMID 11486045, 12548545]; HMGB1 (HPRD) [PMID 11748221]; HMGCL (IntAct/BioGRID) [PMID 21900206]; HSP90AA1 (BioGRID) [PMID 18550849]; HSPA4 (BioGRID) [PMID 18550849]; ID1 (HPRD) [PMID 11756408]; ID2 (HPRD) [PMID 11756408]; ID3 (HPRD) [PMID 11756408]; ID4 (HPRD) [PMID 11756408]; JAK2 (BioGRID/HPRD) [PMID 15156153, 20545770, 21078177]; KCNAB1 (BIND) [PMID 15546612]; LMNA (BioGRID) [PMID 30419336]; LMO3 (BioGRID) [PMID 21573214]; LTBR (BioGRID) [PMID 21988832]; LTF (BIND) [PMID 15546612]; MANF (BIND) [PMID 15546612]; MAPKAPK3 (BIND) [PMID 15546612]; MKRN2 (BIND) [PMID 15546612].
HES1 interacts with MLH1 (BIND) [PMID 15546612]; MME (BIND) [PMID 15546612]; NHLH2 (BioGRID) [PMID 21573214]; NR4A1 (IntAct/BioGRID) [PMID 21900206]; NUDT3 (IntAct/BioGRID) [PMID 21900206]; PARP1 (BioGRID) [PMID 21224467]; PIN1 (BioGRID) [PMID 24270405]; POPDC2 (BIND) [PMID 15546612]; PRKCA (HPRD) [PMID 9389649]; PTK2 (IntAct/BioGRID) [PMID 21900206]; PTPRG (BIND) [PMID 15546612]; PXK (BIND) [PMID 15546612]; RAB35 (HPRD) [PMID 10851137]; RARB (BIND) [PMID 15546612]; RB1 (BioGRID) [PMID 16753023]; RBMS3 (BIND) [PMID 15546612]; RBPJ (BioGRID) [PMID 16682003, 19866488]; RBSN (BIND) [PMID 15546612]; RPL23A (BIND) [PMID 15546612]; RUNX2 (BioGRID) [PMID 16195230, 16753023]; SCHIP1 (BIND) [PMID 15546612]; SHQ1 (BIND) [PMID 15546612]; SIRT1 (IntAct/BioGRID/HPRD) [PMID 12535671]; SKP1 (BioGRID) [PMID 29070679]; SPTAN1 (BioGRID) [PMID 18550849].
HES1 interacts with SSR3 (BIND) [PMID 15546612]; STAT3 (BioGRID/HPRD) [PMID 15156153]; TADA3 (BIND) [PMID 15546612]; TGFBR2 (BIND) [PMID 15546612]; TLE1 (BioGRID/HPRD) [PMID 8687460, 18611861, 19321451, 19956621, 24270405, 33961781]; TLE2 (BioGRID) [PMID 9874198]; TM4SF4 (BIND) [PMID 15546612]; TNIP2 (BioGRID) [PMID 27609421]; TOPBP1 (BIND) [PMID 15546612]; TREX1 (BIND) [PMID 15546612]; UBC (BioGRID) [PMID 29463306]; UBQLN1 (HPRD) [PMID 15492808]; VHL (BIND) [PMID 15546612]; YWHAB (IntAct/BioGRID) [PMID 21900206]; ZFP64 (BioGRID) [PMID 27353377]; ZNF70 (BioGRID) [PMID 27353377].
HES1 is in a complex with CAMK2D (CORUM) [PMID 15607978]; CREBBP (CORUM) [PMID 15607978]; H3C1 (CORUM) [PMID 15607978]; H3C10 (CORUM) [PMID 15607978]; H3C11 (CORUM) [PMID 15607978]; H3C12 (CORUM) [PMID 15607978]; H3C2 (CORUM) [PMID 15607978]; H3C3 (CORUM) [PMID 15607978]; H3C4 (CORUM) [PMID 15607978]; H3C6 (CORUM) [PMID 15607978]; H3C7 (CORUM) [PMID 15607978]; H3C8 (CORUM) [PMID 15607978]; H4C1 (CORUM) [PMID 15607978]; H4C11 (CORUM) [PMID 15607978]; H4C12 (CORUM) [PMID 15607978]; H4C13 (CORUM) [PMID 15607978]; H4C14 (CORUM) [PMID 15607978]; H4C15 (CORUM) [PMID 15607978]; H4C16 (CORUM) [PMID 15607978]; H4C2 (CORUM) [PMID 15607978]; H4C3 (CORUM) [PMID 15607978]; H4C4 (CORUM) [PMID 15607978]; H4C5 (CORUM) [PMID 15607978]; H4C6 (CORUM) [PMID 15607978]; H4C8 (CORUM) [PMID 15607978].
HES1 is in a complex with H4C9 (CORUM) [PMID 15607978]; KAT2B (CORUM) [PMID 15607978]; NONO (CORUM) [PMID 15607978]; PARP1 (CORUM) [PMID 15607978]; POLR2A (CORUM) [PMID 15607978]; SRC (CORUM) [PMID 15607978].